negative regulation of amyloid fibril formation
Macaca mulatta, Gene Ontology annotations

Any process that stops, prevents or reduces the frequency, rate or extent of amyloid fibril formation.

Identifier: GO:1905907
Synonyms: down regulation of amyloid fibril formation; down-regulation of amyloid fibril formation; downregulation of amyloid fibril formation
Parent terms: is a negative regulation of protein metabolic process; is a negative regulation of supramolecular fiber organization; is a regulation of amyloid fibril formation
Regulates: negatively regulates amyloid fibril formation
Aspect: biological process
Evidence codes: IEA electronic annotation; ISS sequence or structural similarity

Genes annotated directly (1):
- APOE (apolipoprotein E): involved in, IEA; ISS

Genes annotated directly: involved in, IEA (9):
CLU CRYAB LDLR PFDN1 PFDN2 PFDN4 PFDN5 PFDN6 TREM2
